# PYCARD

Organism: Homo sapiens
Source: Harmonizome dataset Pathway Commons Protein-Protein Interactions
Set type: interacting protein
Association: protein-protein associations from low-throughput or high-throughput protein-protein interaction data
Measurement: association by data aggregation

PYD and CARD domain containing. This gene encodes an adaptor protein that is composed of two protein-protein interaction domains: a N-terminal PYRIN-PAAD-DAPIN domain (PYD) and a C-terminal caspase-recruitment domain (CARD). The PYD and CARD domains are members of the six-helix bundle death domain-fold superfamily that mediates assembly of large signaling complexes in the inflammatory and apoptotic signaling pathways via the activation of caspase. In normal cells, this protein is localized to the cytoplasm; however, in cells undergoing apoptosis, it forms ball-like aggregates near the nuclear periphery. Two transcript variants encoding different isoforms have been found for this gene. [provided by RefSeq, Jul 2008] (NCBI Entrez Gene Database, 29108)

Genes (31):
- AIM2 (absent in melanoma 2)
- BAX (BCL2 associated X, apoptosis regulator)
- BCL10 (BCL10 immune signaling adaptor)
- BCL2 (BCL2 apoptosis regulator)
- BCL2L1 (BCL2 like 1)
- BECN1 (beclin 1)
- CARD9 (caspase recruitment domain family member 9)
- CASP1 (caspase 1)
- CASP5 (caspase 5)
- CASP8 (caspase 8)
- CHUK (component of inhibitor of nuclear factor kappa B kinase complex)
- IKBKB (inhibitor of nuclear factor kappa B kinase subunit beta)
- IKBKG (inhibitor of nuclear factor kappa B kinase regulatory subunit gamma)
- LAMP1 (lysosome associated membrane protein 1)
- MALT1 (MALT1 paracaspase)
- MAX (MYC associated transcriptional regulator X)
- MEFV (MEFV innate immunity regulator, pyrin)
- MYC (MYC proto-oncogene, bHLH transcription factor)
- NLRC4 (NLR family CARD domain containing 4)
- NLRP1 (NLR family pyrin domain containing 1)
- NLRP12 (NLR family pyrin domain containing 12)
- NLRP2 (NLR family pyrin domain containing 2)
- NLRP3 (NLR family pyrin domain containing 3)
- POP1 (POP1 ribonuclease P/MRP subunit)
- PRKAR1A (protein kinase cAMP-dependent type I regulatory subunit alpha)
- PYDC1 (pyrin domain containing 1)
- PYDC2 (pyrin domain containing 2)
- RALB (RAS like proto-oncogene B)
- SQSTM1 (sequestosome 1)
- SRF (serum response factor)
- UBC (ubiquitin C)

Link: http://www.ncbi.nlm.nih.gov/gene/29108
